Organism: Homo sapiens
Source: Human Reference Atlas ASCT+B tables
Organ: lung

Gene markers (7):
FBLN1, MFAP4, COL1A2, COL6A3, LUM, COL2A1, DCN

Protein markers (2):
SOX9, COL2A1

Cell type: lung perichondrial fibroblast, lung
Located in: cartilage of bronchus
